omega-hydroxylase P450 pathway
Gallus gallus, Gene Ontology annotations

The chemical reactions and pathways by which arachidonic acid is converted to other compounds initially by omega-hydroxylation.

Identifier: GO:0097267
Synonyms: P450 omega-hydroxylase pathway
Parent terms: is a arachidonate metabolic process
Aspect: biological process
Evidence codes: IEA electronic annotation

Genes annotated directly (1):
- CYP2U1 (cytochrome P450 family 2 subfamily U member 1): involved in, IEA
